# maintenance of blood-brain barrier

Organism: Gallus gallus
Source: Gene Ontology annotations
Aspect: biological process
Evidence codes: IEA electronic annotation

Maintaining the structure and function of the blood-brain barrier, thus ensuring specific regulated transport of substances (e.g. macromolecules, small molecules, ions) into the brain, and out of the brain into the blood circulation.

Genes annotated directly (1):
- CLDN5 (claudin 5): involved in, IEA

Further genes annotated to more specific terms (3):
TJP1, TJP2, TJP3

Identifier: GO:0035633
Synonyms: maintenance of BBB; maintenance of blood/brain barrier
Parent terms: is a tissue homeostasis
Child terms with annotated genes: regulation of blood-brain barrier permeability (3)
